Phenotype: viable vegetative cell population (part 12 of 16)
Species: Schizosaccharomyces pombe
Database: PomBase single-locus phenotype annotations
Description: A cell population phenotype in which cells in the population are viable in the vegetative growth phase of the life cycle.
Identifier: FYPO:0002060
Synonyms: viable cell population during vegetative growth
Parent terms: is a viable cell population
Child terms with annotated genes: slow vegetative cell population growth (453); decreased vegetative cell population growth (2666); normal vegetative cell population growth (1243); normal vegetative cell population growth rate (105)
Further genes annotated only to more specific terms: 364

Genes whose perturbation gives this phenotype, continued:
- mug51: whr1delta (deletion, microscopy) PMID:20473289; whr1delta (deletion, microscopy) PMID:23697806
- rpp101: rpp101delta (deletion, microscopy) PMID:20473289; rpp101delta (deletion, microscopy) PMID:23697806
- gmh4: gmh4delta (deletion, microscopy) PMID:20473289; gmh4delta (deletion, microscopy) PMID:23697806
- SPOM_SPBC11C11.01 (U2-associated protein): SPBC11C11.01delta (deletion, microscopy) PMID:20473289; SPBC11C11.01delta (deletion, microscopy) PMID:23697806
- fip1 (Fe permease Fip1): fip1delta (deletion, microscopy) PMID:20473289; fip1delta (deletion, microscopy) PMID:23697806
- slc1: slc1delta (deletion, microscopy) PMID:20473289; slc1delta (deletion, microscopy) PMID:23697806
- SPOM_SPAC1F12.06C: SPAC1F12.06cdelta (deletion, microscopy) PMID:20473289; SPAC1F12.06cdelta (deletion, microscopy) PMID:23697806; SPAC1F12.06cdelta (deletion, cell growth assay) PMID:27168121
- pmp20 (thioredoxin-related chaperone Pmp20): pmp20delta (deletion, microscopy) PMID:20473289; pmp20delta (deletion, microscopy) PMID:23697806
- rps001: rps001delta (deletion, microscopy) PMID:20473289; rps001delta (deletion, microscopy) PMID:23697806
- efm4: efm4delta (deletion, microscopy) PMID:20473289; efm4delta (deletion, microscopy) PMID:23697806
- SPOM_SPCC417.12: SPCC417.12delta (deletion, microscopy) PMID:20473289; SPCC417.12delta (deletion, microscopy) PMID:23697806
- SPOM_SPAC4G8.04: SPAC4G8.04delta (deletion, microscopy) PMID:20473289; SPAC4G8.04delta (deletion, microscopy) PMID:23697806
- dlc2: dlc2delta (deletion, microscopy) PMID:20473289; dlc2delta (deletion, microscopy) PMID:23697806; dlc2delta (deletion, cell growth assay) PMID:11907273
- fio1: fio1delta (deletion, microscopy) PMID:20473289; fio1delta (deletion, microscopy) PMID:23697806
- rad52: rad52delta (deletion, microscopy) PMID:20473289; rad52delta (deletion, microscopy) PMID:23697806; rad52delta (deletion, cell growth assay) PMID:12724426
- mpn1: mpn1delta (deletion, microscopy) PMID:20473289; mpn1delta (deletion, microscopy) PMID:23697806
- SPOM_SPAC23C4.09C: SPAC23C4.09cdelta (deletion, microscopy) PMID:20473289; SPAC23C4.09cdelta (deletion, microscopy) PMID:23697806
- acl2: acl2delta (deletion, microscopy) PMID:20473289; acl2delta (deletion, microscopy) PMID:23697806
- irc6: irc6delta (deletion, microscopy) PMID:20473289; irc6delta (deletion, microscopy) PMID:23697806
- asn2: asn2delta (deletion, microscopy) PMID:20473289; asn2delta (deletion, microscopy) PMID:23697806
- rga10: rga10delta (deletion, microscopy) PMID:20473289; rga10delta (deletion, microscopy) PMID:23697806; rga10delta (deletion, cell growth assay) PMID:12618370; 1 more
- SPOM_SPBCPT2R1.03: SPBCPT2R1.03delta (deletion, microscopy) PMID:20473289; SPBCPT2R1.03delta (deletion, microscopy) PMID:23697806
- rdl1: rdl1delta (deletion, microscopy) PMID:20473289; rdl1delta (deletion, microscopy) PMID:23697806
- syt22 (guanyl-nucleotide exchange factor): syt22delta (deletion, microscopy) PMID:20473289; syt22delta (deletion, microscopy) PMID:23697806
- mok13: mok13delta (deletion, microscopy) PMID:20473289; mok13delta (deletion, microscopy) PMID:23697806; mok13delta (deletion, cell growth assay) PMID:10087262
- atg5: atg5delta (deletion, microscopy) PMID:20473289; atg5delta (deletion, microscopy) PMID:23697806
- rec24: rec24delta (deletion, microscopy) PMID:20473289; rec24delta (deletion, microscopy) PMID:23697806
- SPOM_SPAC4H3.01: SPAC4H3.01delta (deletion, microscopy) PMID:20473289; SPAC4H3.01delta (deletion, microscopy) PMID:23697806
- dal1: dal1delta (deletion, microscopy) PMID:20473289; dal1delta (deletion, microscopy) PMID:23697806
- doa10: doa10delta (deletion, microscopy) PMID:20473289; doa10delta (deletion, microscopy) PMID:23697806
- pdi2 (ER protein disulfide isomerase Pdi2): pdi2delta (deletion, microscopy) PMID:20473289; pdi2delta (deletion, microscopy) PMID:23697806
- mtl2: mtl2delta (deletion, microscopy) PMID:20473289; mtl2delta (deletion, microscopy) PMID:23697806
- kap111: kap111delta (deletion, microscopy) PMID:20473289; kap111delta (deletion, microscopy) PMID:23697806; kap111delta (deletion, cell growth assay) PMID:15116432
- seb1 (poly(A)site selection protein Seb1): seb1-S22D (amino_acid_mutation, Not assayed or wild type, cell growth assay) PMID:28367989
- tma23 (ribosome biogenesis protein): tma23delta (deletion, microscopy) PMID:20473289; tma23delta (deletion, microscopy) PMID:23697806
- meu23: meu23delta (deletion, microscopy) PMID:20473289; meu23delta (deletion, microscopy) PMID:23697806; meu23delta (deletion, cell growth assay) PMID:16615890
- pvg1: pvg1delta (deletion, microscopy) PMID:20473289; pvg1delta (deletion, microscopy) PMID:23697806
- kap113: kap113delta (deletion, microscopy) PMID:20473289; kap113delta (deletion, microscopy) PMID:23697806; kap113delta (deletion, cell growth assay) PMID:15116432
- atf21: atf21delta (deletion, microscopy) PMID:20473289; atf21delta (deletion, microscopy) PMID:23697806
- bqt1 (bouquet formation protein Bqt1): bqt1delta (deletion, microscopy) PMID:20473289; bqt1delta (deletion, microscopy) PMID:23697806; bqt1delta (deletion, cell growth assay) PMID:16615890
- gcv1: gcv1delta (deletion, microscopy) PMID:20473289; gcv1delta (deletion, microscopy) PMID:23697806
- ppk25: ppk25delta (deletion, microscopy) PMID:20473289; ppk25delta (deletion, microscopy) PMID:23697806
- ogm1: ogm1delta (deletion, microscopy) PMID:20473289; ogm1delta (deletion, microscopy) PMID:23697806; ogm1delta (deletion, cell growth assay) PMID:15948957
- trx1: trx1delta (deletion, microscopy) PMID:20473289; trx1delta (deletion, microscopy) PMID:23697806; trx1delta (deletion, cell growth assay) PMID:18758731
- hot15: hot15delta (deletion, microscopy) PMID:20473289; hot15delta (deletion, microscopy) PMID:23697806
- adl1: adl1delta (deletion, microscopy) PMID:20473289; adl1delta (deletion, microscopy) PMID:23697806
- sfc7: sfc7delta (deletion, cell growth assay) PMID:27168121
- SPOM_SPBC115.03: SPBC115.03delta (deletion, microscopy) PMID:20473289; SPBC115.03delta (deletion, microscopy) PMID:23697806
- SPOM_SPAC22E12.18: SPAC22E12.18delta (deletion, microscopy) PMID:20473289; SPAC22E12.18delta (deletion, microscopy) PMID:23697806
- alp14: alp14delta (deletion, microscopy) PMID:20473289; alp14delta (deletion, microscopy) PMID:23697806; alp14delta (deletion, cell growth assay) PMID:11432827
- rnf13: rnf13delta (deletion, microscopy) PMID:20473289; rnf13delta (deletion, microscopy) PMID:23697806
- ago1 (argonaute): ago1delta (deletion, microscopy) PMID:20473289; ago1delta (deletion, microscopy) PMID:23697806
- mug86: mug86delta (deletion, microscopy) PMID:20473289; mug86delta (deletion, microscopy) PMID:23697806
- rpp202: rpp202delta (deletion, microscopy) PMID:20473289; rpp202delta (deletion, microscopy) PMID:23697806
- map4: map4delta (deletion, cell growth assay) PMID:20519959
- apl6: apl6delta (deletion, microscopy) PMID:20473289; apl6delta (deletion, microscopy) PMID:23697806
- swc2 (Swr1 complex histone chaperone module subunit Swc2): swc2delta (deletion, microscopy) PMID:20473289; swc2delta (deletion, microscopy) PMID:23697806
- SPOM_SPAC4A8.14: SPAC4A8.14delta (deletion, microscopy) PMID:20473289; SPAC4A8.14delta (deletion, microscopy) PMID:23697806
- cdc20: cdc20-C2 (partial_amino_acid_deletion, Not assayed or wild type, cell growth assay) PMID:11416129
- SPOM_SPCC61.05: SPCC61.05delta (deletion, microscopy) PMID:20473289; SPCC61.05delta (deletion, microscopy) PMID:23697806
- rpl29: rpl29delta (deletion, microscopy) PMID:20473289; rpl29delta (deletion, microscopy) PMID:23697806
- gms2 (NST UDP-galactose transporter): gms2delta (deletion, microscopy) PMID:20473289; gms2delta (deletion, microscopy) PMID:23697806
- rqt2: rqt2delta (deletion, microscopy) PMID:20473289; rqt2delta (deletion, microscopy) PMID:23697806
- rps29: rps29delta (deletion, microscopy) PMID:20473289; rps29delta (deletion, microscopy) PMID:23697806; rps29delta (deletion, cell growth assay) PMID:12618370
- eis1: eis1delta (deletion, microscopy) PMID:20473289; eis1delta (deletion, microscopy) PMID:23697806
- SPOM_SPAC25B8.10: SPAC25B8.10delta (deletion, microscopy) PMID:20473289; SPAC25B8.10delta (deletion, microscopy) PMID:23697806
- ypa1: ypa1delta (deletion, microscopy) PMID:20473289; ypa1delta (deletion, microscopy) PMID:23697806
- rgf2: rgf2delta (deletion, microscopy) PMID:20473289; rgf2delta (deletion, microscopy) PMID:23697806
- lys1: lys1delta (deletion, microscopy) PMID:20473289; lys1delta (deletion, microscopy) PMID:23697806
- rga6: rga6delta (deletion, microscopy) PMID:20473289; rga6delta (deletion, microscopy) PMID:23697806; rga6delta (deletion, microscopy) PMID:26960792; 1 more
- raf2: raf2delta (deletion, microscopy) PMID:20473289; raf2delta (deletion, microscopy) PMID:23697806
- rmp1: rmp1delta (deletion, microscopy) PMID:23697806
- SPOM_SPAC630.04C: SPAC630.04cdelta (deletion, microscopy) PMID:20473289; SPAC630.04cdelta (deletion, microscopy) PMID:23697806; SPAC630.04cdelta (deletion, cell growth assay) PMID:16615890
- SPOM_SPCC757.02C: SPCC757.02cdelta (deletion, microscopy) PMID:20473289; SPCC757.02cdelta (deletion, microscopy) PMID:23697806
- hmo1: hmo1delta (deletion, microscopy) PMID:20473289; hmo1delta (deletion, microscopy) PMID:23697806; hmo1delta (deletion, cell growth assay) PMID:27168121
- gid1: gid1delta (deletion, microscopy) PMID:20473289; gid1delta (deletion, microscopy) PMID:23697806
- sib3: sib3delta (deletion, cell growth assay) PMID:20519959; sib3delta (deletion, cell growth assay) PMID:27168121
- gpa1: gpa1delta (deletion, microscopy) PMID:20473289; gpa1delta (deletion, microscopy) PMID:23697806; gpa1delta (deletion, cell growth assay) PMID:1905818
- rud3: rud3delta (deletion, microscopy) PMID:20473289; rud3delta (deletion, microscopy) PMID:23697806
- SPOM_SPAC4H3.06: rss1delta (deletion, microscopy) PMID:20473289; rss1delta (deletion, microscopy) PMID:23697806
- SPOM_SPAC750.03C: SPAC750.03cdelta (deletion, microscopy) PMID:20473289; SPAC750.03cdelta (deletion, microscopy) PMID:23697806
- set2: set2delta (deletion, microscopy) PMID:20473289; set2delta (deletion, microscopy) PMID:23697806; set2delta (deletion, Western blot assay) PMID:16087749
- rps2202: rps2202delta (deletion, microscopy) PMID:20473289; rps2202delta (deletion, microscopy) PMID:23697806
- rps502: rps502delta (deletion, microscopy) PMID:20473289; rps502delta (deletion, microscopy) PMID:23697806
- ntu1: ntu1delta (deletion, microscopy) PMID:20473289; ntu1delta (deletion, microscopy) PMID:23697806
- spa2: spa2delta (deletion, microscopy) PMID:20473289; spa2delta (deletion, microscopy) PMID:23697806
- SPOM_SPAC22A12.17C: SPAC22A12.17cdelta (deletion, microscopy) PMID:20473289; SPAC22A12.17cdelta (deletion, microscopy) PMID:23697806
- mpg2: mpg2delta (deletion, microscopy) PMID:20473289; mpg2delta (deletion, microscopy) PMID:23697806
- crr1: crr1delta (deletion, microscopy) PMID:20473289; crr1delta (deletion, microscopy) PMID:23697806
- dph4: dph4delta (deletion, microscopy) PMID:20473289; dph4delta (deletion, microscopy) PMID:23697806
- ppk29: ppk29delta (deletion, microscopy) PMID:20473289; ppk29delta (deletion, microscopy) PMID:23697806
- SPOM_SPBC1539.02: SPBC1539.02delta (deletion, microscopy) PMID:20473289; SPBC1539.02delta (deletion, microscopy) PMID:23697806
- prz1: prz1delta (deletion, microscopy) PMID:20473289; prz1delta (deletion, microscopy) PMID:23697806; prz1delta (deletion, cell growth assay) PMID:20018864
- mug177 (protein mug177): mug177delta (deletion, microscopy) PMID:20473289; mug177delta (deletion, microscopy) PMID:23697806
- atg9 (autophagy-associated protein Atg9): atg9delta (deletion, microscopy) PMID:20473289; atg9delta (deletion, microscopy) PMID:23697806
- mmf2: mmf2delta (deletion, microscopy) PMID:20473289; mmf2delta (deletion, microscopy) PMID:23697806
- sid1: sid1-126 (unknown, Not assayed or wild type, cell growth assay) PMID:9649519; sid1-239 (amino_acid_mutation, Not assayed or wild type, cell growth assay) PMID:9649519; sid1-SC2 (unknown, Not assayed or wild type, cell growth assay) PMID:9649519
- yip11: yip11delta (deletion, microscopy) PMID:20473289; yip11delta (deletion, microscopy) PMID:23697806
- idp1: idp1delta (deletion, microscopy) PMID:20473289; idp1delta (deletion, microscopy) PMID:23697806
- oca3 (TPR repeat-containing protein Oca3): oca3delta (deletion, microscopy) PMID:20473289; oca3delta (deletion, microscopy) PMID:23697806
- tal1: tal1delta (deletion, microscopy) PMID:20473289; tal1delta (deletion, microscopy) PMID:23697806
- arp1: arp1delta (deletion, microscopy) PMID:20473289; arp1delta (deletion, microscopy) PMID:23697806; arp1delta (deletion, cell growth assay) PMID:16615890
- tgd1: gal102delta (deletion, microscopy) PMID:20473289; gal102delta (deletion, microscopy) PMID:23697806
- SPOM_SPAC2C4.09: SPAC2C4.09delta (deletion, microscopy) PMID:20473289; SPAC2C4.09delta (deletion, microscopy) PMID:23697806; SPAC2C4.09delta (deletion, cell growth assay) PMID:16615890
- rpl302 (60S ribosomal protein L3): rpl302delta (deletion, microscopy) PMID:20473289; rpl302delta (deletion, microscopy) PMID:23697806
- dph1: dph1delta (deletion, microscopy) PMID:20473289; dph1delta (deletion, microscopy) PMID:23697806
- rps801: rps801delta (deletion, microscopy) PMID:20473289; rps801delta (deletion, microscopy) PMID:23697806
- SPOM_SPAPB1A10.08: SPAPB1A10.08delta (deletion, microscopy) PMID:20473289; SPAPB1A10.08delta (deletion, microscopy) PMID:23697806
- clr5 (silencing factor Clr5): clr5delta (deletion, microscopy) PMID:20473289; clr5delta (deletion, microscopy) PMID:23697806
- SPOM_SPBC83.19C: SPBC83.19cdelta (deletion, microscopy) PMID:20473289; SPBC83.19cdelta (deletion, microscopy) PMID:23697806
- cum1: cum1delta (deletion, microscopy) PMID:20473289; cum1delta (deletion, microscopy) PMID:23697806
- rrp2 (DNA translocase/ SUMO-targeted ubiquitin ligase E3): rrp2delta (deletion, microscopy) PMID:20473289; rrp2delta (deletion, microscopy) PMID:23697806
- spo4 (serine/threonine protein kinase (DDK family) Spo4): spo4delta (deletion, microscopy) PMID:20473289; spo4delta (deletion, microscopy) PMID:23697806
- SPOM_SPCC737.04 (uncharacterized protein): SPCC737.04delta (deletion, microscopy) PMID:20473289
- dbl2: dbl2delta (deletion, microscopy) PMID:20473289; dbl2delta (deletion, microscopy) PMID:23697806
- vps60: vps60delta (deletion, microscopy) PMID:20473289; vps60delta (deletion, microscopy) PMID:23697806
- hsp104: hsp104delta (deletion, microscopy) PMID:20473289; hsp104delta (deletion, microscopy) PMID:23697806
- fah2 (fatty-acid amide hydrolase): fah2delta (deletion, microscopy) PMID:20473289; fah2delta (deletion, microscopy) PMID:23697806
- pmp3: pmp3delta (deletion, microscopy) PMID:20473289; pmp3delta (deletion, microscopy) PMID:23697806
- ppk15: ppk15delta (deletion, microscopy) PMID:20473289; ppk15delta (deletion, microscopy) PMID:23697806
- SPOM_SPCC70.08C: SPCC70.08cdelta (deletion, microscopy) PMID:20473289; SPCC70.08cdelta (deletion, microscopy) PMID:23697806
- the13: the13delta (deletion, microscopy) PMID:20473289; the13delta (deletion, microscopy) PMID:23697806; the13delta (deletion, cell growth assay) PMID:12618370; 1 more
- rad55: rad55delta (deletion, microscopy) PMID:20473289; rad55delta (deletion, microscopy) PMID:23697806; rad55delta (deletion, cell growth assay) PMID:12724426
- azr1: azr1delta (deletion, microscopy) PMID:20473289; azr1delta (deletion, microscopy) PMID:23697806
- oxs1 (oxidative stress transcription coactivator/ribosome recycling protein Oxs1): oxs1delta (deletion, microscopy) PMID:20473289; oxs1delta (deletion, microscopy) PMID:23697806
- mug121: mug121delta (deletion, microscopy) PMID:20473289; mug121delta (deletion, microscopy) PMID:23697806
- mph1: mph1delta (deletion, microscopy) PMID:20473289; mph1delta (deletion, microscopy) PMID:23697806; mph1delta (deletion, cell growth assay) PMID:9601094
- vac7: vac7delta (deletion, microscopy) PMID:20473289; vac7delta (deletion, microscopy) PMID:23697806
- SPOM_SPAC688.03C: SPAC688.03cdelta (deletion, microscopy) PMID:20473289; SPAC688.03cdelta (deletion, microscopy) PMID:23697806
- clg1 (cyclin Clg1): clg1delta (deletion, microscopy) PMID:20473289; clg1delta (deletion, microscopy) PMID:23697806
- pac3: pac3delta (deletion, microscopy) PMID:20473289; pac3delta (deletion, microscopy) PMID:23697806; pac3delta (deletion, cell growth assay) PMID:27168121
- SPOM_SPAC3F10.12C: SPAC3F10.12cdelta (deletion, microscopy) PMID:20473289; SPAC3F10.12cdelta (deletion, microscopy) PMID:23697806
- rsa1: rsa1delta (deletion, microscopy) PMID:20473289; rsa1delta (deletion, microscopy) PMID:23697806
- sre1: sre1delta (deletion, microscopy) PMID:20473289; sre1delta (deletion, microscopy) PMID:23697806
- SPOM_SPCC330.03C: SPCC330.03cdelta (deletion, microscopy) PMID:20473289; SPCC330.03cdelta (deletion, microscopy) PMID:23697806
- mex67: mex67delta (deletion, microscopy) PMID:20473289; mex67delta (deletion, microscopy) PMID:23697806
- mcm6: mcm6-DE-AA (amino_acid_mutation, Not assayed or wild type, cell growth assay) PMID:11973289; mcm6-deltaCter-DA (amino_acid_deletion_and_mutation, Not assayed or wild type, cell growth assay) PMID:11973289; mcm6-KA (amino_acid_mutation, Not assayed or wild type, cell growth assay) PMID:11973289
- tas3: tas3delta (deletion, microscopy) PMID:20473289; tas3delta (deletion, microscopy) PMID:23697806
- SPOM_SPBC1685.04: SPBC1685.04delta (deletion, microscopy) PMID:20473289; SPBC1685.04delta (deletion, microscopy) PMID:23697806; SPBC1685.04delta (deletion, cell growth assay) PMID:12618370
- dsh1: dsh1delta (deletion, microscopy) PMID:20473289; dsh1delta (deletion, microscopy) PMID:23697806; dsh1delta (deletion, cell growth assay) PMID:12618370
- SPOM_SPCC417.11C: SPCC417.11cdelta (deletion, microscopy) PMID:20473289; SPCC417.11cdelta (deletion, microscopy) PMID:23697806
- SPOM_SPBC1773.04: SPBC1773.04delta (deletion, microscopy) PMID:20473289; SPBC1773.04delta (deletion, microscopy) PMID:23697806
- ebs1: esl1delta (deletion, microscopy) PMID:20473289; esl1delta (deletion, microscopy) PMID:23697806
- eno101: eno101delta (deletion, microscopy) PMID:20473289; eno101delta (deletion, microscopy) PMID:23697806; eno101delta (deletion, cell growth assay) PMID:32908306
- mgl1 (serine hydrolase): mgl1delta (deletion, microscopy) PMID:20473289; mgl1delta (deletion, microscopy) PMID:23697806
- SPOM_SPCC191.10 (uncharacterized protein): SPCC191.10delta (deletion, microscopy) PMID:20473289; SPCC191.10delta (deletion, microscopy) PMID:23697806
- SPOM_SPAC25B8.09: SPAC25B8.09delta (deletion, microscopy) PMID:20473289; SPAC25B8.09delta (deletion, microscopy) PMID:23697806
- cox10: cox10delta (deletion, microscopy) PMID:20473289; cox10delta (deletion, microscopy) PMID:23697806
- SPOM_SPBPB2B2.14C (uncharacterized protein): SPBPB2B2.14cdelta (deletion, microscopy) PMID:20473289; SPBPB2B2.14cdelta (deletion, microscopy) PMID:23697806
- mug123 (protein mug123): mug123delta (deletion, microscopy) PMID:20473289; mug123delta (deletion, microscopy) PMID:23697806
- vid27: vid27delta (deletion, microscopy) PMID:20473289; vid27delta (deletion, microscopy) PMID:23697806; vid27delta (deletion, cell growth assay) PMID:12618370
- pdh1: pdh1delta (deletion, microscopy) PMID:20473289; pdh1delta (deletion, microscopy) PMID:23697806
- rok1 (ATP-dependent RNA helicase Rok1): rok1delta (deletion, microscopy) PMID:20473289; rok1delta (deletion, microscopy) PMID:23697806
- pcf2: pcf2delta (deletion, microscopy) PMID:20473289; pcf2delta (deletion, microscopy) PMID:23697806
- oaa1: oaa1delta (deletion, microscopy) PMID:20473289; oaa1delta (deletion, microscopy) PMID:23697806
- SPOM_SPAC3H1.06C: SPAC3H1.06cdelta (deletion, microscopy) PMID:20473289; SPAC3H1.06cdelta (deletion, microscopy) PMID:23697806
- nhe1: nhe1delta (deletion, microscopy) PMID:20473289; nhe1delta (deletion, microscopy) PMID:23697806; nhe1delta (deletion, cell growth assay) PMID:27168121
- SPOM_SPBC1348.08C: SPBC1348.08cdelta (deletion, microscopy) PMID:20473289; SPBC1348.08cdelta (deletion, microscopy) PMID:23697806
- tup12 (transcriptional corepressor Tup12): tup12delta (deletion, microscopy) PMID:20473289; tup12delta (deletion, microscopy) PMID:23697806
- alg8: alg8delta (deletion, microscopy) PMID:20473289; alg8delta (deletion, microscopy) PMID:23697806
- cox4: cox4delta (deletion, microscopy) PMID:20473289; cox4delta (deletion, microscopy) PMID:23697806
- SPOM_SPCC965.10: SPCC965.10delta (deletion, microscopy) PMID:20473289; SPCC965.10delta (deletion, microscopy) PMID:23697806
- git7 (co-chaperone Git7): git7-GFP (fusion_or_chimera, Not assayed or wild type, cell growth assay) PMID:12456004
- emc6: emc6delta (deletion, microscopy) PMID:20473289; emc6delta (deletion, microscopy) PMID:23697806
- bmt5: bmt5delta (deletion, microscopy) PMID:20473289; bmt5delta (deletion, microscopy) PMID:23697806
- SPOM_SPAC1687.17C: SPAC1687.17cdelta (deletion, microscopy) PMID:20473289; SPAC1687.17cdelta (deletion, microscopy) PMID:23697806; SPAC1687.17cdelta (deletion, cell growth assay) PMID:12618370
- ssr4: ssr4delta (deletion, microscopy) PMID:20473289; ssr4delta (deletion, microscopy) PMID:23697806; ssr4delta (deletion, cell growth assay) PMID:29109278
- mus81: mus81delta (deletion, microscopy) PMID:20473289; mus81delta (deletion, microscopy) PMID:23697806
- hgh1: hgh1delta (deletion, microscopy) PMID:20473289; hgh1delta (deletion, microscopy) PMID:23697806
- glo1: glo1delta (deletion, microscopy) PMID:20473289; glo1delta (deletion, microscopy) PMID:23697806; glo1delta (deletion, cell growth assay) PMID:15042280
- hhp2: hhp2delta (deletion, microscopy) PMID:20473289; hhp2delta (deletion, microscopy) PMID:23697806; hhp2delta (deletion, cell growth assay) PMID:15797925
- ste11: ste11delta (deletion, microscopy) PMID:20473289
- dpe2: dpe2delta (deletion, microscopy) PMID:20473289; dpe2delta (deletion, microscopy) PMID:23697806; dpe2delta (deletion, cell growth assay) PMID:12618370
- cyc3: cyc3delta (deletion, microscopy) PMID:20473289; cyc3delta (deletion, microscopy) PMID:23697806
- pdc201: pdc201delta (deletion, microscopy) PMID:20473289; pdc201delta (deletion, microscopy) PMID:23697806
- swd2: swd2delta (deletion, microscopy) PMID:20473289; swd2delta (deletion, microscopy) PMID:23697806
- knk1: knk1delta (deletion, microscopy) PMID:20473289; knk1delta (deletion, microscopy) PMID:23697806
- set9: set9delta (deletion, microscopy) PMID:20473289; set9delta (deletion, microscopy) PMID:23697806; set9delta (deletion, cell growth assay) PMID:26368543
- cyr1: cyr1delta (deletion, microscopy) PMID:20473289; cyr1delta (deletion, microscopy) PMID:23697806
- med20: med20delta (deletion, microscopy) PMID:18310102; med20delta (deletion, microscopy) PMID:20473289; med20delta (deletion, microscopy) PMID:23697806
- uve1: uve1delta (deletion, microscopy) PMID:20473289; uve1delta (deletion, microscopy) PMID:23697806; uve1delta (deletion, cell growth assay) PMID:12724426
- fml1: fml1delta (deletion, microscopy) PMID:20473289; fml1delta (deletion, microscopy) PMID:23697806
- bgs4: pbr1-8 (amino_acid_mutation, Not assayed or wild type, microscopy) PMID:34959732; bgs4delta (deletion, microscopy) PMID:23697806
- pus1: pus1delta (deletion, microscopy) PMID:20473289; pus1delta (deletion, microscopy) PMID:23697806
- ess1: ess1delta (deletion, microscopy) PMID:20473289; ess1delta (deletion, microscopy) PMID:23697806
- atp17: atp17delta (deletion, microscopy) PMID:20473289; atp17delta (deletion, microscopy) PMID:23697806
- SPOM_SPBC1778.03C: SPBC1778.03cdelta (deletion, microscopy) PMID:20473289; SPBC1778.03cdelta (deletion, microscopy) PMID:23697806
- rps002: rps002delta (deletion, microscopy) PMID:20473289; rps002delta (deletion, microscopy) PMID:23697806
- plb1: plb1delta (deletion, microscopy) PMID:20473289; plb1delta (deletion, microscopy) PMID:23697806
- tip41: tip41+ (wild_type, Overexpression, cell growth assay) PMID:16297994; tip41delta (deletion, microscopy) PMID:23697806
- ria1: ria1delta (deletion, microscopy) PMID:20473289; ria1delta (deletion, microscopy) PMID:23697806
- nas2: nas2delta (deletion, microscopy) PMID:20473289; nas2delta (deletion, microscopy) PMID:23697806
- SPOM_SPAPJ691.02: moh1delta (deletion, microscopy) PMID:20473289; moh1delta (deletion, microscopy) PMID:23697806
- dbl4: dbl4delta (deletion, microscopy) PMID:20473289; dbl4delta (deletion, microscopy) PMID:23697806
- SPOM_SPBPB7E8.01: SPBPB7E8.01delta (deletion, microscopy) PMID:20473289; SPBPB7E8.01delta (deletion, microscopy) PMID:23697806
- pac2: pac2delta (deletion, microscopy) PMID:20473289; pac2delta (deletion, microscopy) PMID:23697806
- ecm29: ecm29delta (deletion, microscopy) PMID:20473289; ecm29delta (deletion, microscopy) PMID:23697806
- erj5: erj5delta (deletion, microscopy) PMID:20473289; erj5delta (deletion, microscopy) PMID:23697806
- SPOM_SPBC1348.07: SPBC1348.07delta (deletion, microscopy) PMID:20473289; SPBC1348.07delta (deletion, microscopy) PMID:23697806
- SPOM_SPBC428.10: SPBC428.10delta (deletion, microscopy) PMID:20473289; SPBC428.10delta (deletion, microscopy) PMID:23697806; SPBC428.10delta (deletion, cell growth assay) PMID:12618370
- gdh1: gdh1delta (deletion, microscopy) PMID:20473289; gdh1delta (deletion, microscopy) PMID:23697806
- erg31: erg31delta (deletion, microscopy) PMID:20473289; erg31delta (deletion, microscopy) PMID:23697806
- mug24: mug24delta (deletion, microscopy) PMID:20473289; mug24delta (deletion, microscopy) PMID:23697806
- hot13: hot13delta (deletion, microscopy) PMID:20473289; hot13delta (deletion, microscopy) PMID:23697806
- mlo1: mlo1delta (deletion, microscopy) PMID:20473289; mlo1delta (deletion, microscopy) PMID:23697806
- SPOM_SPBC32F12.12C: SPBC32F12.12cdelta (deletion, microscopy) PMID:20473289; SPBC32F12.12cdelta (deletion, microscopy) PMID:23697806
- osh6: osh6delta (deletion, microscopy) PMID:20473289; osh6delta (deletion, microscopy) PMID:23697806
- SPOM_SPAC25B8.18: SPAC25B8.18delta (deletion, microscopy) PMID:20473289; SPAC25B8.18delta (deletion, microscopy) PMID:23697806
- ist2 (transporter Ist2): ist2delta (deletion, microscopy) PMID:20473289; ist2delta (deletion, microscopy) PMID:23697806
- dcw1: dcw1delta (deletion, microscopy) PMID:20473289; dcw1delta (deletion, microscopy) PMID:23697806
- SPOM_SPBC16H5.08C: SPBC16H5.08cdelta (deletion, microscopy) PMID:20473289; SPBC16H5.08cdelta (deletion, microscopy) PMID:23697806
- amt3: amt3delta (deletion, microscopy) PMID:20473289; amt3delta (deletion, microscopy) PMID:23697806
- pet802 (S-adenosylmethionine transporter): pet802delta (deletion, microscopy) PMID:20473289; pet802delta (deletion, microscopy) PMID:23697806; pet802delta (deletion, cell growth assay) PMID:12618370; 1 more
- SPOM_SPAPB2C8.01: pfl10delta (deletion, microscopy) PMID:20473289; pfl10delta (deletion, microscopy) PMID:23697806
- SPOM_SPAC1002.20: SPAC1002.20delta (deletion, microscopy) PMID:20473289; SPAC1002.20delta (deletion, microscopy) PMID:23697806
- SPOM_SPCC1529.01 (transporter): SPCC1529.01delta (deletion, microscopy) PMID:20473289; SPCC1529.01delta (deletion, microscopy) PMID:23697806
- isp6: isp6delta (deletion, microscopy) PMID:20473289; isp6delta (deletion, microscopy) PMID:23697806; isp6delta (deletion, cell growth assay) PMID:7954893
- SPOM_SPBC30D10.05C (sepiapterin reductase): nre1delta (deletion, microscopy) PMID:20473289; nre1delta (deletion, microscopy) PMID:23697806
- SPOM_SPCC4G3.12C: SPCC4G3.12cdelta (deletion, microscopy) PMID:20473289; SPCC4G3.12cdelta (deletion, microscopy) PMID:23697806; SPCC4G3.12cdelta (deletion, cell growth assay) PMID:27168121
- fta6: fta6delta (deletion, microscopy) PMID:20473289; fta6delta (deletion, microscopy) PMID:23697806
- bst1: bst1delta (deletion, microscopy) PMID:20473289; bst1delta (deletion, microscopy) PMID:23697806
- lsg1: lsg1delta (deletion, microscopy) PMID:20473289; lsg1delta (deletion, microscopy) PMID:23697806
- set8: set8delta (deletion, microscopy) PMID:20473289; set8delta (deletion, microscopy) PMID:23697806
- SPOM_SPAC27D7.09C: SPAC27D7.09cdelta (deletion, microscopy) PMID:20473289; SPAC27D7.09cdelta (deletion, microscopy) PMID:23697806
- ccc2: ccc2delta (deletion, microscopy) PMID:20473289; ccc2delta (deletion, microscopy) PMID:23697806; ccc2delta (deletion, cell growth assay) PMID:27168121
- rxt2: rxt2delta (deletion, microscopy) PMID:20473289; rxt2delta (deletion, microscopy) PMID:23697806; rxt2delta (deletion, cell growth assay) PMID:12618370
- SPOM_SPCC4F11.03C: SPCC4F11.03cdelta (deletion, microscopy) PMID:20473289; SPCC4F11.03cdelta (deletion, microscopy) PMID:23697806
- txl1: txl1delta (deletion, microscopy) PMID:20473289; txl1delta (deletion, microscopy) PMID:23697806
- osm1: osm1delta (deletion, microscopy) PMID:20473289; osm1delta (deletion, microscopy) PMID:23697806
- sur2: sur2delta (deletion, microscopy) PMID:20473289; sur2delta (deletion, microscopy) PMID:23697806
- trm112: trm112delta (deletion, microscopy) PMID:20473289; trm112delta (deletion, microscopy) PMID:23697806
- rec25: rec25delta (deletion, microscopy) PMID:20473289; rec25delta (deletion, microscopy) PMID:23697806
- ogm4: ogm4delta (deletion, microscopy) PMID:20473289; ogm4delta (deletion, cell growth assay) PMID:20519959; ogm4delta (deletion, microscopy) PMID:23697806; 1 more
